microRNA set: condensed nuclear chromosome outer kinetochore
Species: Homo sapiens
Database: miEAA, miRPathDB GO Cellular component mature

microRNAs (1):
hsa-miR-10b-3p
